Organism: Homo sapiens
Source: Enrichr library Rummagene transcription factors
Set type: gene sets mined from supplementary tables of open-access papers
Resource: https://rummagene.com/

Genes (89):
TRIM58, MS4A14, USP8, NDST4, MS4A6E, OR14L1, PAQR3, ATP8A2, HLA-DQA1, KCNIP4, MINAR1, OR11L1, EDEM1, IZUMO2, OR1C1, CD80, ADPRH, SPCS1, HLA-DRB3, FAM209B, C1QL3, MS4A6A, LEPR, HLA-DRB5, ITIH4,
STOX1, DHX9, OR8B8, ITIH1, GABPB1, SIPA1L1, PDE4D, ZC3H11A, COG5, TRIM32, ITIH3, SP4, OR6F1, SENP6, GNL3, TBX3, ZC3H11B, MTMR6, HLA-DRB4, KLF17, MAP3K9, BCAP29, IL15RA, DUS4L, L3MBTL2,
PTER, MS4A4A, FILIP1, SLC39A8, HLA-DRB1, SOX6, PBRM1, RNF32, SLC36A4, KCTD17, MAPT, TMEM39A, TMEM132C, PTGS2, PLA1A, OR14A16, MYH14, NEK4, NUP58, POGLUT1, PTPRG, GLT8D1, CHADL, FAM209A, CHRM2,
HLA-DQA2, MS4A7, BMP2K, TUT7, ADO, IMPACT, MUSTN1, THSD7B, MS4A4E, PCNX1, RTF2, TIMMDC1, MS4A5, LEPROT

Set: PMC8260791-41467 2021 24345 MOESM4 ESM.xlsx-NOT MODULAR GENES DISEASE LOCI-Gene NR4A2
Study: PMC8260791
